Organism: Homo sapiens
Source: GenCC gene-disease validity submissions

Genes (1):
- LAMA5 (laminin subunit alpha 5): limited (autosomal recessive, LiferaOmics) PMID:33242826

Disease: bent bone dysplasia syndrome 2
Identifier: MONDO:0859573
